Set: Central Memory T Cell Peripheral Blood Human
Species: Homo sapiens
Database: Enrichr library CellMarker 2024
Set type: marker genes of a cell type
Resource: http://bio-bigdata.hrbmu.edu.cn/CellMarker/

Genes (9):
CD27, CD3D, CD4, CD8A, FAS, GZMA, IL7R, S100A4, SELL
